regulation of chemokine (C-X-C motif) ligand 2 production
Macaca mulatta, Gene Ontology annotations

Any process that modulates the frequency, rate or extent of chemokine (C-X-C motif) ligand 2 production.

Identifier: GO:2000341
Synonyms: regulation of CXCL2 production; regulation of MIP-2 production; regulation of MIP2 production; regulation of SCYB2 production
Parent terms: is a regulation of chemokine production
Regulates: regulates chemokine (C-X-C motif) ligand 2 production
Child terms with annotated genes: negative regulation of chemokine (C-X-C motif) ligand 2 production (3); positive regulation of chemokine (C-X-C motif) ligand 2 production (6)
Aspect: biological process
Evidence codes: IEA electronic annotation

Genes annotated directly (2):
- F2RL1 (F2R like trypsin receptor 1): involved in, IEA
- FOXP1 (forkhead box P1): involved in, IEA

Further genes annotated to more specific terms (9):
TLR4, OAS1, TIRAP, TGFB1, LPL, OAS3, CD74, TNF, KLF4
